Organism: Homo sapiens
Source: Enrichr library Virus-Host PPI P-HIPSTer 2020
Set type: human proteins that interact, or are predicted to interact, with a virus or viral protein
Resource: http://phipster.org/

Genes (22):
- ATM (ATM serine/threonine kinase)
- BRCA1 (BRCA1 DNA repair associated)
- CTNNB1 (catenin beta 1)
- EGFR (epidermal growth factor receptor)
- ELAVL1 (ELAV like RNA binding protein 1)
- EZR (ezrin)
- FN1 (fibronectin 1)
- GRB2 (growth factor receptor bound protein 2)
- ITGA4 (integrin subunit alpha 4)
- MSN (moesin)
- PFAS (phosphoribosylformylglycinamidine synthase)
- RAD23B (RAD23 nucleotide excision repair protein B)
- SQSTM1 (sequestosome 1)
- SRC (SRC proto-oncogene, non-receptor tyrosine kinase)
- STAT3 (signal transducer and activator of transcription 3)
- SUMO1 (small ubiquitin like modifier 1)
- SUMO2 (small ubiquitin like modifier 2)
- TARS1 (threonyl-tRNA synthetase 1)
- UBC (ubiquitin C)
- UBD (ubiquitin like modifier D)
- VARS1 (valyl-tRNA synthetase 1)
- VCAM1 (vascular cell adhesion molecule 1)

Gene list: Human papillomavirus 155 E7
